microRNA set: UUAAAUC
Species: Gallus gallus
Database: miEAA, miRBase Seed family mature

microRNAs (1):
gga-miR-1781-3p
